Disease: mitochondrial complex IV deficiency nuclear type 17
Species: Xenopus tropicalis
Database: Alliance of Genome Resources disease annotations
Description: A COX deficiency, benign infantile mitochondrial myopathy that has material basis in homozygous or compound heterozygous mutation in the COA8 gene on chromosome 14q32.33.
Identifier: DOID:0070502
Synonyms: COA8-RELATED CONDITION; MC4DN17
Parent terms: is a autosomal recessive disease; is a COX deficiency, benign infantile mitochondrial myopathy
Evidence codes: IEA electronic annotation

Associated genes (1):
- coa8 (cytochrome c oxidase assembly factor 8): implicated via orthology, IEA based on COA8 (Hsa), Coa8 (Dme)
